Organism: Homo sapiens
Source: Human Phenotype Ontology gene annotations

Genes with this phenotype in their diseases (1):
- NFIX (nuclear factor I X): Marshall-Smith syndrome (OMIM:602535)

Phenotype: Bullet-shaped middle phalanges of the hand
Any of the middle phalanges with short and wide phalanx that tapers distally. Bullet-shaped phalanges lack the normal diaphyseal constriction.
Identifier: HP:0009845
Parent terms: is a Bullet-shaped phalanges of the hand; is a Abnormal middle phalanx morphology of the hand
